# severe congenital neutropenia 13

Organism: Xenopus tropicalis
Source: Alliance of Genome Resources disease annotations
Evidence codes: IEA electronic annotation

A severe congenital neutropenia that is characterized by early-childhood onset of recurrent oral, skin, and respiratory infections associated with peripheral neutropenia that has material basis in homozygous or compound heterozygous mutation in the CXCR2 gene on chromosome 2q35.

Associated genes (1):
- cxcr2 (C-X-C motif chemokine receptor 2): implicated via orthology, IEA based on CXCR2 (Hsa)

Identifier: DOID:0060973
Synonyms: CXCR2-RELATED CONDITION; SCN13; warts, hypogammaglobulinemia, infections, and myelokathexis syndrome 2; WHIMS2; WHIM syndrome 2
Parent terms: is a severe congenital neutropenia; is a autosomal recessive disease
